Gene set: MP_INCREASED_LYSOSOMAL_ENZYME_SECRETION
Species: Mus musculus
Database: MSigDB 2026.2.Mm, Mammalian Phenotype Ontology
Description: production or secretion of glycoprotein hydrolytic enzymes is increased compared to normal
Exact source: MP:0003174

Members (5):
- Gnptab (N-acetylglucosamine-1-phosphate transferase, alpha and beta subunits)
- Hps1 (HPS1, biogenesis of lysosomal organelles complex 3 subunit 1)
- Hps4 (HPS4, biogenesis of lysosomal organelles complex 3 subunit 2)
- M6pr (mannose-6-phosphate receptor, cation dependent)
- Nagpa (N-acetylglucosamine-1-phosphodiester alpha-N-acetylglucosaminidase)
